Organism: Homo sapiens
Source: Enrichr library Enrichr Submissions TF-Gene Coocurrence
Set type: genes that most often occur with a transcription factor in gene lists submitted by users
Resource: http://amp.pharm.mssm.edu/Enrichr

Genes (299):
ACTA2, ACTB, ACTG1, ADM, AHNAK, AKAP12, ALDH1A1, ALDOA, ANLN, ANXA1, ANXA2, ANXA3, ANXA5, APOE, ASNS, ATF3, ATP1B1, ATP5F1B, AURKB, B2M, BASP1, BHLHE40, BIRC5, BTG1, BTG2,
C3, CA2, CALR, CAV1, CCN1, CCN2, CCNA2, CCNB1, CCND1, CCND2, CD44, CD74, CD9, CDC20, CDK1, CDKN1A, CEBPB, CEBPD, CENPF, CFL1, CIRBP, CITED2, CKB, CKS2, CLU,
COL1A1, CRIP1, CRYAB, CSRP1, CST3, CSTB, CTDSP2, CTSB, CTSD, CTSH, CXCL10, DBI, DDIT4, DDOST, DDR2, DLC1, DNPEP, DPYSL2, DUSP1, DUSP6, EEF1A1, EEF2, EGR1, EIF4A2, EMP1,
ENO1, EPHX1, EPRS1, ERRFI1, FABP5, FANCA, FASN, FKBP5, FLNA, FLNB, FN1, FOS, FTH1, GABARAPL1, GADD45A, GADD45B, GADD45G, GAPDH, GBP2, GDF15, GLRX, GLUL, GPI, GPNMB, GPX1,
GPX3, GRN, GSN, GSTP1, H1-0, H1-3, H1-4, H1-5, H2AC20, H2AC25, H2AC6, H2AC8, H2AX, H2AZ1, H2BC11, H2BC12, H2BC21, H2BC4, H2BC5, H2BC8, H3C10, H4C3, H4C8, HERPUD1, HMGB2,
HMGCS1, HMOX1, HNRNPA2B1, HNRNPAB, HNRNPU, HOOK1, HOOK2, HSP90AA1, HSP90AB1, HSP90B1, HSPA1A, HSPA5, HSPA8, HSPB1, HSPD1, HSPH1, ID1, ID2, ID3, IDH1, IER3, IFIT3, IFITM2, IFITM3, IGFBP3,
INSIG1, IRS2, ISG15, ISG20, ITM2C, JUN, JUNB, JUND, KIF11, KLF4, KLF6, KPNA2, KRT18, LCN2, LDHA, LDHB, LGALS1, LGALS3, LGALS3BP, LMNA, LMNB1, LRIG1, LY6E, MARCKS, MARCKSL1,
MCM2, MCM3, MCM6, MCM7, MIF, MKI67, MLF2, MRPS12, MRPS7, MT2A, MYC, MYH9, NCOA3, NDRG1, NFKBIA, NPM1, NQO1, NUCLEOLIN, NUPR1, NUSAP1, ODC1, P4HB, PABPC1, PBK, PCDHB16,
PCNA, PFN1, PGK1, PHGDH, PHLDA1, PKM, PLIN2, PLK2, PPP1R15A, PRC1, PRDX1, PRDX6, PRKCSH, PRNP, PSAP, PSAT1, PSMA7, PTTG1, PXDN, RACK1, RAN, RGS2, RHOB, RPL10A, RPL12,
RPL13, RPL18, RPL3, RPL35, RPL8, RPLP0, RPS10, RPS11, RPS13, RPS14, RPS19, RPS2, RPS24, RPS3, RPS5, RPS8, RPS9, RRM2, S100A10, S100A11, S100A4, S100A6, S100A8, S100A9, SAT1,
SDC4, SELENOP, SERPINE1, SERPINE2, SERPINH1, SGK1, SLC25A5, SLC2A1, SLC3A2, SLC7A5, SMIM29, SOAT2, SPARC, SPP1, SQSTM1, STAT1, STMN1, TAGLN2, TFRC, TGFBI, TGM2, THBS1, TIMP1, TINAGL1, TK1,
TMPO, TNFRSF12A, TOP2A, TPI1, TPM1, TPX2, TRAF3, TSC22D3, TUBA1A, TUBA1B, TUBA1C, TUBA4A, TUBB, TUBB2A, TUBB4B, TUBB6, TXNIP, UBC, UBE2C, VEGFA, VIM, YBX1, ZFP36, ZFP36L1

Gene list: HIST1H1C
